Set: LINC01436
Species: Homo sapiens
Database: Enrichr library lncHUB lncRNA Co-Expression
Set type: genes whose expression correlates most with the named gene across public RNA-seq samples
Resource: https://amp.pharm.mssm.edu/lnchub/

Genes (100):
AARD ADAMTS5 AK2 ALDH3B1 ALPP ARPC5 ASF1B ATP6V1C2 BABAM1 BPIFA1 BTG3 C11orf24 C1QTNF2 C2orf68 C5orf34 CAGE1 CALHM2 CCHCR1 CDKN2A CDKN2C CEBPB CHAF1B CIT CKS1B COLGALT1
CRLF1 CRTC2 CT83 DEPDC1 EFNA5 EN1 EXO5 FOXD1 GABRP GAS1 GPX8 H2AZ1 HDGF HENMT1 HLA-A HMGB3 HORMAD1 IFITM3 IFT25 ITGB3BP JDP2 KIFC1 KIR3DX1 LGALS1 LGALS3BP
LGSN LPIN2 LRRC42 LY6E MED8 MESP2 MMP20 MSLN MX2 MXRA8 NELFE NMI NUP85 OSTC P3H1 PHETA2 PIP5KL1 PLA2G4A PRCC PSMB2 RCN3 RLN3 RNF212 ROPN1B RTP4
S1PR2 SCNM1 SERPINH1 SFTPB SLC16A14 SLC39A1 SLFN13 SLPI SMKR1 SMPDL3B SMURF2 SNRPC SVBP TAF11 TAF12 TAGLN2 TBX19 TCF19 TEX36 TMPRSS3 TPM4 TRNAU1AP TTC9C VPS72 XAGE2
